microRNA set: Rpl23
Species: Mus musculus
Database: miEAA, miRTarBase mature

microRNAs (4):
mmu-miR-3087-3p mmu-miR-3470b mmu-miR-484 mmu-miR-5123
